SLC11A1
Homo sapiens, miEAA, miRTarBase mature

microRNAs (18):
hsa-miR-1199-3p hsa-miR-1233-5p hsa-miR-182-5p hsa-miR-1908-3p hsa-miR-196a-3p hsa-miR-339-5p hsa-miR-4446-5p hsa-miR-4510 hsa-miR-4755-5p hsa-miR-5006-3p hsa-miR-6127 hsa-miR-6129 hsa-miR-6130 hsa-miR-6133 hsa-miR-6760-5p hsa-miR-6778-5p hsa-miR-6853-5p hsa-miR-6873-5p
